Set: Histidine
Organism: Homo sapiens
Source: Harmonizome dataset MW Enzyme Metabolite Associations
Set type: metabolite
Association: protein-metabolite associations from low-throughput or high-throughput metabolomics studies
Measurement: association by data aggregation
Link: https://www.kegg.jp/entry/C00135

Genes (7):
- CARNS1 (carnosine synthase 1)
- CNDP1 (carnosine dipeptidase 1)
- CNDP2 (carnosine dipeptidase 2)
- HAL (histidine ammonia-lyase)
- HARS1 (histidyl-tRNA synthetase 1)
- HARS2 (histidyl-tRNA synthetase 2, mitochondrial)
- HDC (histidine decarboxylase)
